Organism: Rattus norvegicus
Source: Gene Ontology annotations
Aspect: molecular function
Evidence codes: IEA electronic annotation; ISO sequence orthology; ISS sequence or structural similarity

Genes annotated directly (3):
- Mcoln1 (mucolipin TRP cation channel 1): enables, ISO
- Tpcn1 (two pore segment channel 1): enables, ISS; IEA; ISO
- Tpcn2 (two pore segment channel 2): enables, IEA; ISO

GO term: intracellularly phosphatidylinositol-3,5-bisphosphate-gated monatomic cation channel activity
Enables the transmembrane transfer of cations by a channel that opens when phosphatidylinositol-3,5-bisphosphate has been bound by the channel complex or one of its constituent parts.
Identifier: GO:0097682
Synonyms: intracellular phosphatidylinositol-3,5-bisphosphate-sensitive monatomic cation channel activity
Parent terms: is a intracellularly ligand-gated monoatomic ion channel activity; is a ligand-gated monoatomic cation channel activity
